# FOXO1

Organism: Homo sapiens
Source: Harmonizome dataset Pathway Commons Protein-Protein Interactions
Set type: interacting protein
Association: protein-protein associations from low-throughput or high-throughput protein-protein interaction data
Measurement: association by data aggregation

forkhead box O1. This gene belongs to the forkhead family of transcription factors which are characterized by a distinct forkhead domain. The specific function of this gene has not yet been determined; however, it may play a role in myogenic growth and differentiation. Translocation of this gene with PAX3 has been associated with alveolar rhabdomyosarcoma. [provided by RefSeq, Jul 2008] (NCBI Entrez Gene Database, 2308)

Genes (64):
- AKT3 (AKT serine/threonine kinase 3)
- IRF3 (interferon regulatory factor 3)
- JAK1 (Janus kinase 1)
- SRC (SRC proto-oncogene, non-receptor tyrosine kinase)
- TXNRD1 (thioredoxin reductase 1)
- TSC2 (TSC complex subunit 2)
- COP1 (COP1 E3 ubiquitin ligase)
- AKT2 (AKT serine/threonine kinase 2)
- SMAD4 (SMAD family member 4)
- MDM2 (MDM2 proto-oncogene)
- STK4 (serine/threonine kinase 4)
- IL6R (interleukin 6 receptor)
- HOXA10 (homeobox A10)
- AR (androgen receptor)
- SMAD3 (SMAD family member 3)
- CDKN1B (cyclin dependent kinase inhibitor 1B)
- PPARG (peroxisome proliferator activated receptor gamma)
- DYRK1A (dual specificity tyrosine phosphorylation regulated kinase 1A)
- CSNK1G2 (casein kinase 1 gamma 2)
- ESR1 (estrogen receptor 1)
- CDK2 (cyclin dependent kinase 2)
- NLK (nemo like kinase)
- RAN (RAN, member RAS oncogene family)
- G6PC1 (glucose-6-phosphatase catalytic subunit 1)
- PML (PML nuclear body scaffold)
- SIRT1 (sirtuin 1)
- CDK1 (cyclin dependent kinase 1)
- PARP1 (poly(ADP-ribose) polymerase 1)
- CCNB1 (cyclin B1)
- CSNK1G3 (casein kinase 1 gamma 3)
- ATG7 (autophagy related 7)
- IL6ST (interleukin 6 cytokine family signal transducer)
- CREBBP (CREB binding lysine acetyltransferase)
- CDK4 (cyclin dependent kinase 4)
- LRPPRC (leucine rich pentatricopeptide repeat containing)
- LMO4 (LIM domain only 4)
- FSHR (follicle stimulating hormone receptor)
- CTNNB1 (catenin beta 1)
- AKT1 (AKT serine/threonine kinase 1)
- PAK1 (p21 (RAC1) activated kinase 1)
- CSNK1G1 (casein kinase 1 gamma 1)
- CSNK1A1 (casein kinase 1 alpha 1)
- HOXA5 (homeobox A5)
- HOXA11 (homeobox A11)
- EP300 (EP300 lysine acetyltransferase)
- CSNK1D (casein kinase 1 delta)
- FHL2 (four and a half LIM domains 2)
- THRB (thyroid hormone receptor beta)
- YWHAG (tyrosine 3-monooxygenase/tryptophan 5-monooxygenase activation protein gamma)
- CEBPB (CCAAT enhancer binding protein beta)
- RARA (retinoic acid receptor alpha)
- CSNK1E (casein kinase 1 epsilon)
- HNF4A (hepatocyte nuclear factor 4 alpha)
- IL6 (interleukin 6)
- FOXG1 (forkhead box G1)
- GSK3B (glycogen synthase kinase 3 beta)
- CDKN1A (cyclin dependent kinase inhibitor 1A)
- STUB1 (STIP1 homology and U-box containing protein 1)
- SET (SET nuclear proto-oncogene)
- YWHAZ (tyrosine 3-monooxygenase/tryptophan 5-monooxygenase activation protein zeta)
- UBC (ubiquitin C)
- XPO1 (exportin 1)
- SKP2 (S-phase kinase associated protein 2)
- SIRT2 (sirtuin 2)

Link: http://www.ncbi.nlm.nih.gov/gene/2308
